Disease: Secondary Biliary Cholangitis
Species: Homo sapiens
Database: DisGeNET, all sources
UMLS: C0238065
Class: Disease or Syndrome

Score 0.3 or more (42):
- ALB (albumin)
- CXCR5 (C-X-C motif chemokine receptor 5)
- CD3D (CD3 delta subunit of T-cell receptor complex)
- CD80 (CD80 molecule)
- ENTPD2 (ectonucleoside triphosphate diphosphohydrolase 2)
- CDH5 (cadherin 5)
- ABCC2 (ATP binding cassette subfamily C member 2)
- MAPK14 (mitogen-activated protein kinase 14)
- HIF1A (hypoxia inducible factor 1 subunit alpha)
- ICAM3 (intercellular adhesion molecule 3)
- IGFBP1 (insulin like growth factor binding protein 1)
- IL7R (interleukin 7 receptor)
- IL12A (interleukin 12A)
- IL12B (interleukin 12B)
- CXCL10 (C-X-C motif chemokine ligand 10)
- KRT7 (keratin 7)
- LOX (lysyl oxidase)
- LOXL2 (lysyl oxidase like 2)
- CXCL9 (C-X-C motif chemokine ligand 9)
- NFE2L2 (NFE2 like bZIP transcription factor 2)
- NFKB1 (nuclear factor kappa B subunit 1)
- NOS2 (nitric oxide synthase 2)
- NOS3 (nitric oxide synthase 3)
- ABCB4 (ATP binding cassette subfamily B member 4)
- RELA (RELA proto-oncogene, NF-kB subunit)
- CCL5 (C-C motif chemokine ligand 5)
- SLC4A2 (solute carrier family 4 member 2)
- SPIB (Spi-B transcription factor)
- STAT4 (signal transducer and activator of transcription 4)
- TGFB1 (transforming growth factor beta 1)
- TNFRSF1A (TNF receptor superfamily member 1A)
- TYK2 (tyrosine kinase 2)
- ABCG2 (ATP binding cassette subfamily G member 2 (JR blood group))
- KEAP1 (kelch like ECH associated protein 1)
- NSA2 (NSA2 ribosome biogenesis factor)
- UBD (ubiquitin like modifier D)
- CLEC16A (C-type lectin domain containing 16A)
- MMEL1 (membrane metalloendopeptidase like 1)
- CYGB (cytoglobin)
- SLC51B (SLC51 subunit beta)
- DENND1B (DENN domain containing 1B)
- SLC51A (solute carrier family 51 member A)
